# positive regulation of transforming growth factor beta receptor signaling pathway (GO:0030511)

Organism: Mus musculus
Source: miEAA, GO Annotations indirect mature

microRNAs (72):
- mmu-miR-599
- mmu-miR-200b-3p
- mmu-miR-146b-5p
- mmu-miR-590-3p
- mmu-miR-1187
- mmu-miR-324-5p
- mmu-miR-297a-5p
- mmu-miR-149-5p
- mmu-miR-20a-5p
- mmu-miR-21a-5p
- mmu-miR-3076-3p
- mmu-miR-34b-5p
- mmu-miR-15a-5p
- mmu-miR-5135
- mmu-miR-124-3p
- mmu-miR-297c-5p
- mmu-miR-340-5p
- mmu-miR-122-5p
- mmu-miR-141-3p
- mmu-miR-192-5p
- mmu-miR-363-5p
- mmu-miR-466d-5p
- mmu-miR-466a-5p
- mmu-miR-215-5p
- mmu-miR-24-3p
- mmu-miR-1a-3p
- mmu-miR-466m-5p
- mmu-miR-155-5p
- mmu-miR-19b-3p
- mmu-miR-1199-5p
- mmu-miR-466e-5p
- mmu-miR-344e-3p
- mmu-miR-466i-5p
- mmu-miR-466h-5p
- mmu-miR-183-5p
- mmu-miR-200a-3p
- mmu-miR-132-3p
- mmu-let-7b-5p
- mmu-miR-511-3p
- mmu-miR-466n-5p
- mmu-miR-17-5p
- mmu-miR-181a-5p
- mmu-miR-26a-5p
- mmu-miR-669m-5p
- mmu-miR-23b-3p
- mmu-miR-344d-3p
- mmu-miR-301b-3p
- mmu-miR-466k
- mmu-miR-1195
- mmu-miR-1198-5p
- mmu-miR-145b
- mmu-miR-3089-5p
- mmu-miR-370-3p
- mmu-miR-3095-3p
- mmu-miR-804
- mmu-miR-297b-5p
- mmu-miR-338-5p
- mmu-miR-1970
- mmu-miR-410-3p
- mmu-miR-666-5p
- mmu-miR-466l-5p
- mmu-miR-200c-3p
- mmu-miR-466j
- mmu-miR-27b-3p
- mmu-miR-9-5p
- mmu-miR-3470b
- mmu-miR-378a-3p
- mmu-miR-3069-3p
- mmu-miR-324-3p
- mmu-miR-466p-5p
- mmu-let-7e-5p
- mmu-miR-429-3p
